GO term: lipopolysaccharide core region biosynthetic process
Species: Escherichia coli K-12
Database: Gene Ontology annotations
Description: The chemical reactions and pathways resulting in the formation of the core region of bacterial lipopolysaccharides, which contains ten saccharide residues.
Identifier: GO:0009244
Synonyms: lipopolysaccharide core region anabolism; lipopolysaccharide core region biosynthesis; lipopolysaccharide core region formation; lipopolysaccharide core region synthesis; LPS core region biosynthetic process
Parent terms: is a oligosaccharide biosynthetic process; part of lipopolysaccharide biosynthetic process
Aspect: biological process
Evidence codes: EXP inferred from experiment; IBA biological aspect of ancestor; IDA direct assay; IEA electronic annotation; IMP mutant phenotype

Genes annotated directly (20):
- eptC (phosphoethanolamine transferase EptC): involved in, EXP PMID:23372159; IMP PMID:23372159; IBA; IEA
- waaA (KDO transferase): involved in, IEA
- waaY (lipopolysaccharide core heptose (II) kinase): acts upstream of or within, IMP PMID:9756860 | involved in, IEA
- gmhB (D-glycero-beta-D-manno-heptose-1,7-bisphosphate 7-phosphatase): involved in, IMP PMID:11751812; IEA
- hldE (fused heptose 7-phosphate kinase/heptose 1-phosphate adenyltransferase): acts upstream of or within, IMP PMID:10629197 | involved in, IEA
- waaC (ADP-heptose:LPS heptosyltransferase 1): acts upstream of or within, IMP PMID:3882666; IMP PMID:7024253 | involved in, IMP PMID:8478319; IEA; IBA
- waaG (lipopolysaccharide glucosyltransferase I): acts upstream of or within, IMP PMID:1348243 | involved in, IEA
- waaQ (lipopolysaccharide core heptosyltransferase 3): acts upstream of or within, IMP PMID:9756860 | involved in, IBA; IEA
- waaZ (lipopolysaccharide core biosynthesis protein WaaZ): acts upstream of or within, IMP PMID:12591884 | involved in, IEA
- waaB (UDP-D-galactose:(glucosyl)lipopolysaccharide-1,6-D-galactosyltransferase): acts upstream of or within, IMP PMID:1624461 | involved in, IEA
- waaS (lipopolysaccharide core biosynthesis protein WaaS): acts upstream of or within, IMP PMID:1624461 | involved in, IEA
- lpxK (tetraacyldisaccharide 4'-kinase): acts upstream of or within, IMP PMID:9575203 | involved in, IBA
- waaU (putative ADP-heptose:LPS heptosyltransferase 4): involved in, IBA; IEA
- rfaD (ADP-L-glycero-D-mannoheptose 6-epimerase): acts upstream of or within, IMP PMID:383699 | involved in, IBA; IEA
- gmhA (D-sedoheptulose 7-phosphate isomerase): acts upstream of or within, IMP PMID:8631969 | involved in, IEA
- galU (UTP--glucose-1-phosphate uridylyltransferase): acts upstream of or within, IMP PMID:10398745 | involved in, IBA
- waaO (UDP-D-glucose:(glucosyl)LPS alpha-1,3-glucosyltransferase): acts upstream of or within, IMP PMID:1624461 | involved in, IBA; IEA
- waaF (ADP-heptose--LPS heptosyltransferase 2): involved in, IMP PMID:15576807; IMP PMID:9266718; IBA; IEA
- waaP (lipopolysaccharide core heptose (I) kinase): acts upstream of or within, IDA PMID:9756860 | involved in, IEA
- waaJ (UDP-glucose:(glucosyl)LPS alpha-1,2-glucosyltransferase): acts upstream of or within, IMP PMID:1624461 | involved in, IBA; IEA

Genes annotated directly: involved in, IBA (5):
eptA, galF, opgE, wcaA, yhbX
